Organism: Homo sapiens
Source: Harmonizome dataset PFOCR Pathway Figure Associations 2024
Set type: pathway
Association: protein-pathway associations extracted from figures in published literature
Measurement: association by literature curation

Genes (12):
AKT1, DLL1, DUSP4, FHOD1, JUN, LMNA, MAPK1, MAPK3, MTOR, SHH, WWTR1, YAP1

Gene set: PMC10976794__F3
Schematic overview of LMNA mutant pathways and MAPK3/1 (ERK1/2) initiated changes in cardiac remodeling (Pathway Figure Optical Character Recognition, )
Study: PMC10976794
Link: https://pfocr.wikipathways.org/figures/PMC10976794__F3.html
